# closest cardiac imaging genes Pirruccello et al

Organism: Homo sapiens
Source: Enrichr library Enrichr Users Contributed Lists 2020
Set type: gene lists contributed by users
Resource: https://maayanlab.cloud/Enrichr

Genes (41):
ACTN2, AGO2, ATXN2, B3GNT7, BAG3, BRAP, CCDC141, CDKN1A, CLCNKA, CLCNKB, COL8A1, DNAJC18, DYSF, ERBB4, FAAP20, FHOD3, FLNC, FNDC3B, FOXN3, HLF, LMF1, LSM3, MITF, MTSS1, MYH7,
MYO1C, PKD1, PTPRE, PXN, RPL22, RSPH6A, SH2B3, SLC35F1, SMARCB1, SRBD1, SSPN, STIMATE, TIAL1, TTN, VEGFA, ZNF592
